Organism: Homo sapiens
Source: Harmonizome dataset NURSA Protein Complexes
Set type: protein complex
Association: protein-protein complex associations by identification of protein in complex recovered using IP-MS
Measurement: protein complex by immuno-precipitation followed by mass spectrometry

Genes (512):
YBX1, NOP2, PLOD3, EIF3G, NONO, HSPA5, CBS, HSPA6, GTF2IRD2B, EXOSC10, KIF23, PWP2, VIM, HSPE1, MYO6, RFC1, MYO1B, PSMB5, EXOSC9, UBE2N, DDX39A, EIF4A3, SYMPK, MTREX, EEF1A2,
LDHB, PSMC2, PLA2G4A, RPN1, TOP2A, B3GLCT, TKFC, HNRNPK, DDX52, SMARCA5, PRKCSH, PFN1, PSMC1, ILF3, CTNNB1, TGM2, RBM28, EXOSC1, TUBB3, DDX24, PRPF19, SLC2A14, KIF15, OGT, KARS1,
PSMD2, WASHC2A, EEF1A1, CCT4, TUBB6, ANAPC4, HNRNPR, DDB1, HEXIM1, PDCD4, TRIP13, RNF214, P4HB, RFC2, ANAPC2, TRIM28, RCN1, NPTX1, RAD18, GARS1, PDIA3, TNIP1, ATP2A2, RAB7A, RPS8,
DKC1, C4B, PSMD3, ACOT9, KNOP1, TBC1D20, HSPA1L, DDX18, MTHFD1, CCT7, CAVIN2, PCNX2, HCFC1, ACTN3, PPIA, RPL12, RAB1B, CDC5L, WDR36, PRDX1, CDK9, FLNB, SMC3, RPL28, PDLIM1,
NPEPPS, ATP1A3, RBMXL1, RBCK1, IDH1, ECI1, PPM1G, MCM7, IPO5, NME1, SET, STIP1, TCP1, EEF1B2P3, MYO1C, DARS1, RPL23A, SLC2A1, PLOD1, SRSF7, ANXA1, PTBP1, RAN, ZFC3H1, COPA,
ACTA1, RPL8, RPL7A, TUFM, CES1, CAD, DNAH2, NUMA1, S100A7, HSP90B1, RPL19, GOT2, KIF5C, HDAC2, FLNA, ATP5PB, ATP5PD, TPI1, XRCC6, ANAPC1, CFL1, EIF4A2, KPNB1, GANAB, RPL13,
EIF2B4, SNRPB2, MDH2, HSPA1B, RANBP6, DCD, EPRS1, DDX50, ATIC, SLC3A2, PRPF4, G6PD, SNRNP200, AIMP2, COMT, LYZ, TANC2, CCAR2, MRPL39, GTF2I, HSPB1, HNRNPC, EIF4A1, SNX29, LMNB1,
IARS2, DSP, GAPDH, HNRNPA2B1, ALYREF, ACSM4, PHGDH, AHNAK, LDHA, FLII, PGAM1, SPTAN1, H2AC8, RPS14, RFC4, PDIA4, WDHD1, PRMT1, ALDH18A1, SFPQ, COPB2, PRKDC, FH, N4BP2, ENO1,
EEF1G, LACRT, NACA, IGF2BP2, TUBB, RFC3, PSMC5, COPB1, MYL6, DYNLL2, RPS6KA3, CKAP5, EBNA1BP2, HADHB, USP7, ACLY, PDHB, TCOF1, FASN, KANK1, ANXA5, DNAJB1, SUB1, HDAC6, EML4,
NUP93, CAVIN1, HNRNPD, HSPA8, HYOU1, RPS6, IGFBP3, RBBP4, ACACA, ROCK2, GLYR1, COPZ1, ATP5PO, H1-10, YWHAQ, ACSL4, RPSA, RPS3, H1-3, PSMB4, KIF5B, PRDX2, NAP1L4, TRIM21, RNF31,
CLASP1, LASP1, HNRNPAB, PAICS, CWF19L1, HNRNPU, MCM2, RSL1D1, DDX17, MKI67, PIP4K2C, HADHA, RPL17P39, VEZT, LARS1, ELAVL1, YWHAE, AHCY, CENPF, NAA50, PDHA1, WDR1, IQGAP1, CCT8, ATP1A2,
USP14, SYNCRIP, HSP90AB1, APOE, MOB1A, NUP160, TKT, PCBP2, HSP90AA1, RPL4, KIF20B, LMNB2, PABPC1, IGF2BP3, DDX47, TFRC, ACTN4, SMC2, SEC23A, UBA1, ASNS, CUL4A, POLDIP3, HSPD1, CAND1,
NUCLEOLIN, CCT5, NDRG1, ESYT1, UGDH, LZTR1, DDX5, ECH1, YARS1, ANAPC5, HSPA4, OFD1, XPO1, RPL14, ENO3, ARFGEF2, PPP2R1A, RPS3A, GPI, TRIM27, FTL, IPO4, GEMIN5, CPS1, PSMB3,
INF2, DPYSL2, ERO1A, HSD17B4, MDH1, IMPDH2, CALR, ZBTB38, ANXA2, VAT1, IARS1, ATP5F1B, EEF2, UBAP2L, SRP14, ALDH4A1, DIAPH1, CLTC, VIL1, GOT1, SF3B1, PHF8, TUBA4A, TUBB4B, DDX51,
ACTL6A, CDC23, DHX9, EFTUD2, ACAT1, KTN1, LRPPRC, SULT1A1, UBTF, NMT1, EEF1E1, SPTBN1, TARS1, TUBB2A, NAP1L1, PCMT1, FKBP4, TACC3, ANXA4, BCAP31, CCT3, CWF19L2, DNAJA2, TXN, ACTB,
RPL7, RPS18, RIF1, FTO, PLIN3, SMC4, GMPS, HK2, NAT10, RPL10, HNRNPA1, ECHS1, PLEC, PCBP1, DNAJA1, P4HA1, DSG1, IQGAP2, TOP2B, PKM, CPNE1, PGM1, MATR3, RARS1, NOP58,
EIF3B, USO1, TMPO, DDX21, PGK1, PCK2, VARS1, YWHAG, VCP, RPS27A, ILF2, ACTBL2, HDAC1, COPG1, KPNA1, MYH9, POLR1G, ACBD3, PDCD6IP, NOP56, H2BC10, TXNRD1, TLN1, DYNC1H1, AKR1C3,
ANAPC7, HNRNPH2, CCT6A, RUFY3, RPL21, TUBA1B, CCT2, CDC16, CDC27, NUDC, RPL18, MAGED2, IGF2BP1, PDXDC1, NUDT21, PRMT8, PEBP1, SERBP1, MARS1, PCNA, SRSF1, RRP1B, TAGLN2, DECR1, CALU,
RPLP1, RPL10A, ATP1A1, NME2, PC, RPL3, PDIA6, HSPA9, MYOF, ACTC1, NPM1, CANX, ACADVL, LILRB2, SF3B3, PDCD11, LRRFIP1, TPR, SF3B2, RPLP0, H4C16, PSMA6, HRNR, SMC1A, NSUN2,
PLRG1, PCYT2, YWHAB, CLIC1, NLN, CSE1L, SPOUT1, TPD52L2, DLAT, YBX3, EIF6, PRDX6, YWHAZ, LMNA, TUBA3E, EEF1D, NARS1, DNM2, ARHGEF2, RPS13, PUF60, ALDOA, EEA1, IPO9, TOP1,
NSF, PABPN1, RBM39, RPL11, RPS2, DLD, IPO7, PSMC3, NQO1, RPS7, NOLC1, GCN1

Gene list: a-FTO (78) (FTO)
